Organism: Homo sapiens
Source: GenCC gene-disease validity submissions

Genes (1):
- ADAMTS15 (ADAM metallopeptidase with thrombospondin type 1 motif 15): moderate (autosomal recessive, G2P) PMID:35962790; strong (autosomal recessive, PanelApp Australia) PMID:35962790

Disease: arthrogryposis, distal, type 12
Identifier: MONDO:0957819
